Gene set: GPH1
Species: Saccharomyces cerevisiae
Database: YeastEnrichr library PPI Hubs BioGRID 2018
Set type: interaction partners of the named gene

Genes (52):
BCY1, CCR4, CDC28, DBF2, DBF20, DCP2, DHH1, ENT3, ENT5, ESA1, ESS1, GIP2, GLC7, HAL5, HEK2, HRK1, HRR25, HSP104, ISW1, KAP120, KIN82, NAB2, NAB3, NNK1, PHO85,
PIG2, PRK1, PRP11, PRP40, PRP6, PSK1, PTK2, RAD30, RAD50, RCK1, RCK2, RSP5, SAM50, SBA1, SML1, SNF4, SSB2, SSM4, TOM1, TPK1, TPK3, UBC, URN1, UTP9, VAM6,
WWM1, YKU80
